Ints3 (integrator complex subunit 3)
Mus musculus, TransmiR v3, ChIP-seq

Level 1: binding at a predicted promoter (58):
mmu-mir-101a mmu-mir-101c mmu-mir-12180 mmu-mir-12191 mmu-mir-12192 mmu-mir-12193 mmu-mir-12197 mmu-mir-1231 mmu-mir-126a mmu-mir-1271 mmu-mir-138-2 mmu-mir-146b mmu-mir-185 mmu-mir-1945 mmu-mir-1946b mmu-mir-1955 mmu-mir-1970c mmu-mir-219b mmu-mir-21a mmu-mir-23a mmu-mir-24-2 mmu-mir-27a mmu-mir-3083b mmu-mir-3086 mmu-mir-3473d
mmu-mir-5104b mmu-mir-5113 mmu-mir-5119 mmu-mir-5136 mmu-mir-5615-1 mmu-mir-5615-2 mmu-mir-5620 mmu-mir-5627 mmu-mir-6347 mmu-mir-6546 mmu-mir-6769b mmu-mir-688 mmu-mir-6899 mmu-mir-692-3 mmu-mir-6930 mmu-mir-6932 mmu-mir-695 mmu-mir-7005 mmu-mir-701 mmu-mir-7012 mmu-mir-7038 mmu-mir-7040 mmu-mir-7044 mmu-mir-7048 mmu-mir-718
mmu-mir-7237 mmu-mir-762 mmu-mir-7666 mmu-mir-7673 mmu-mir-804 mmu-mir-8109 mmu-mir-8120 mmu-mir-9b-3

Level 2: binding at a promoter supported by high-throughput data (225):
mmu-let-7a-1 mmu-let-7d mmu-let-7e mmu-let-7f-1 mmu-mir-101b mmu-mir-103-1 mmu-mir-103-2 mmu-mir-107 mmu-mir-1190 mmu-mir-1191a mmu-mir-1247 mmu-mir-125a mmu-mir-1291 mmu-mir-1306 mmu-mir-130b mmu-mir-140 mmu-mir-148a mmu-mir-151 mmu-mir-15b mmu-mir-16-2 mmu-mir-1668 mmu-mir-182 mmu-mir-183 mmu-mir-1839 mmu-mir-1843a
mmu-mir-1843b mmu-mir-1892 mmu-mir-1893 mmu-mir-191 mmu-mir-1929 mmu-mir-1934 mmu-mir-1938 mmu-mir-1947 mmu-mir-1950 mmu-mir-1957a mmu-mir-1960 mmu-mir-1966 mmu-mir-1981 mmu-mir-1982 mmu-mir-200a mmu-mir-200b mmu-mir-207 mmu-mir-210 mmu-mir-2137 mmu-mir-2139 mmu-mir-22 mmu-mir-23b mmu-mir-24-1 mmu-mir-27b mmu-mir-290a
mmu-mir-291a mmu-mir-291b mmu-mir-292a mmu-mir-293 mmu-mir-294 mmu-mir-295 mmu-mir-29b-2 mmu-mir-29c mmu-mir-301a mmu-mir-301b mmu-mir-3061 mmu-mir-3064 mmu-mir-3067 mmu-mir-3068 mmu-mir-3076 mmu-mir-3077 mmu-mir-3081 mmu-mir-3084-2 mmu-mir-3087 mmu-mir-3091 mmu-mir-3092 mmu-mir-3095 mmu-mir-3098 mmu-mir-30c-1 mmu-mir-30e
mmu-mir-3102 mmu-mir-3108 mmu-mir-32 mmu-mir-320 mmu-mir-33 mmu-mir-331 mmu-mir-345 mmu-mir-3473e mmu-mir-3473g mmu-mir-350 mmu-mir-3535 mmu-mir-3618 mmu-mir-3620 mmu-mir-423 mmu-mir-425 mmu-mir-429 mmu-mir-491 mmu-mir-5101 mmu-mir-5106 mmu-mir-5114 mmu-mir-5122 mmu-mir-5123 mmu-mir-5130 mmu-mir-5131 mmu-mir-5132
mmu-mir-5133 mmu-mir-5134 mmu-mir-5617 mmu-mir-5618 mmu-mir-5619 mmu-mir-5621 mmu-mir-5623 mmu-mir-5624 mmu-mir-5625 mmu-mir-6241 mmu-mir-6345 mmu-mir-6353 mmu-mir-6371 mmu-mir-6374 mmu-mir-6391 mmu-mir-6392 mmu-mir-6400 mmu-mir-678 mmu-mir-686 mmu-mir-6898 mmu-mir-6900 mmu-mir-6902 mmu-mir-6908 mmu-mir-6913 mmu-mir-6916
mmu-mir-6919 mmu-mir-692-1 mmu-mir-6920 mmu-mir-6921 mmu-mir-6922 mmu-mir-6928 mmu-mir-693 mmu-mir-6931 mmu-mir-6937 mmu-mir-6945 mmu-mir-6947 mmu-mir-6948 mmu-mir-6951 mmu-mir-6953 mmu-mir-6954 mmu-mir-6956 mmu-mir-6958 mmu-mir-6959 mmu-mir-6964 mmu-mir-6965 mmu-mir-6967-1 mmu-mir-6979 mmu-mir-6984 mmu-mir-6986 mmu-mir-6991
mmu-mir-6993 mmu-mir-6996 mmu-mir-6997 mmu-mir-6998 mmu-mir-7008 mmu-mir-7009 mmu-mir-7013 mmu-mir-7015 mmu-mir-7016 mmu-mir-7017 mmu-mir-7019 mmu-mir-702 mmu-mir-7020 mmu-mir-7021 mmu-mir-7024 mmu-mir-7027 mmu-mir-7033 mmu-mir-7034 mmu-mir-7036b mmu-mir-7041 mmu-mir-7051 mmu-mir-7053 mmu-mir-7061 mmu-mir-7063 mmu-mir-7065
mmu-mir-7068 mmu-mir-7069 mmu-mir-7071 mmu-mir-7074 mmu-mir-7075 mmu-mir-7077 mmu-mir-7078 mmu-mir-7081 mmu-mir-7082 mmu-mir-7083 mmu-mir-7087 mmu-mir-7090 mmu-mir-7115 mmu-mir-7116 mmu-mir-7219 mmu-mir-7225 mmu-mir-7238 mmu-mir-744 mmu-mir-7578 mmu-mir-761 mmu-mir-7647 mmu-mir-7650 mmu-mir-7651 mmu-mir-7652 mmu-mir-7654
mmu-mir-7655 mmu-mir-7657 mmu-mir-7661 mmu-mir-7662 mmu-mir-7663 mmu-mir-7665 mmu-mir-7667 mmu-mir-7669 mmu-mir-7670 mmu-mir-7675 mmu-mir-7682 mmu-mir-7a-1 mmu-mir-8092 mmu-mir-8093 mmu-mir-8097 mmu-mir-8100 mmu-mir-8101 mmu-mir-8104 mmu-mir-8106 mmu-mir-8107 mmu-mir-8108 mmu-mir-8114 mmu-mir-96 mmu-mir-9769 mmu-mir-99b
